PMC4909989-ncomms11840-s2.xlsx-up-regulate-Unnamed 2
Homo sapiens, Enrichr library Rummagene signatures

Study: PMC4909989
Set type: gene sets mined from supplementary tables of open-access papers
Resource: https://rummagene.com/

Labelled up (900):
CTSV, MIS18A, FBXW7, BICDL2, ARF5, MOB4, CABP5, KRT86, CDK7, RGS10, RPRML, CASP5, IQCE, GGT3P, MRPL36, CT45A2, RNF214, TMEM14EP, GRB10, POLR2C, MAGEB2, CASP4, TMED9, ATP1B3, SIL1,
RPL26L1, ADORA2A, CT45A10, CORO6, ARPC3, BOLA3, TOMM20, PTTG3P, GGTLC2, SCFD1, SND1, MAB21L3, GNG12, TMEM14DP, TSC22D2, HDDC3, RRP36, COX4I1, UQCRFS1P1, PPAN, SNAPC2, SCRN2, RPP25L, LRRTM2, CCS,
SNU13, CSNK2A2, CST6, LYPLA1, FGGY, DNAJB9, RUMY3, EIPR1, PPP2R2A, LRP1, RPN2, LDHAL6B, FAM234A, ADK, NDUFAF3, TMEM43, MAP2K3, PTTG2, HIKESHI, BMP2K, CYP2D7, COQ7, NUTM2E, TNFSF12, POLR3D,
CEBPG, TAF13, CXCL3, NOP10, PPT2, POLR2J3, CCN1, PPT1, PHACTR3, TMEM120A, AMN, ST7L, FAR2, KDELR2, POLR2J, CDCA8, DRC10, DCUN1D1, CD44, WFS1, TMCC2, PSMA6, GFM2, SIRT2, DHX16,
PSMD10, SEC22B, PTHLH, MRPS2, CFAP70, IGSF23, GRHPR, NUCB2, GNPAT, SAP30, GLT8D2, DDOST, CCDC25, TAF1D, SFSWAP, EEF1A2, RPS6KB2, LRRC37B, FZD5, RPL26, CHMP5, NUPR1, COPB2, TNXB, UTP14A,
ERVFRD-1, PELO, GGT1, VGF, UBE2N, AAAS, THOC7, MYL12B, MICALL2, DHX36, BAK1, UROD, MYL12A, POLR2B, FAM216A, UBE2V2, NPRL2, TFAP4, AARS1, FBRS, MARK2, KDELR3, EFEMP2, GNG10, RUFY3,
MANBAL, ALDH2, MYL6B, CT45A8, EIF3M, WASHC3, TAP2, DNAJC2, PPAN-P2RY11, SPCS1, CDC42EP5, PMM1, FAM120C, PARK7, ITGB1BP1, POLR1B, NMRAL1, ARFGAP3, EFNA1, LMAN1, SRGAP2, REEP2, PTP4A1, SMIM1, NDUFA7,
HAVCR1, CELA2A, H2BC26, FBRSL1, UAP1, ZCCHC9, RAB26, IAH1, STX8, SANBR, VPS37B, CT45A6, SRM, HSD17B12, AKR1A1, RASAL1, CARS1, MRPL18, ARID5B, RCN3, AIM2, ELL2, JUN, CHAC1, PDHB,
INTS8, ZNF670, ALG3, EVI5L, ATF4, UIMC1, GBP3, CHD2, SEL1L3, CT45A7, POLR1H, DPM2, MLLT3, HAUS8, RNF215, KDM5D, TNXA, NTN4, IHO1, KATNA1, STEAP1, SLC35B2, UBE2NL, CSNK2A1, KLRC4,
UQCR10, CCDC43, MT1X, PPP2CB, UBE2D1, CSNK1E, SNAI3, RRAS, ADGRB2, THSD4, EIF1, PPFIA2, GPM6B, LAMTOR1, TIMM9, PIR, NKG7, CHCHD6, NFU1, TCEANC, ZCRB1, GGT2P, RHBDF2, CA11, ARL8A,
PRCP, RNF34, RPP21, DPCD, P4HA1, TRA2A, GGTLC1, MACROD1, PYCR2, METTL27, VPS72, ASNS, SLITRK2, HPF1, N4BP2L2, USO1, NDUFB1, SET, CCNG1, QSOX1, SYF2, BMERB1, CCDC74A, ADAM17, ITM2C,
NME7, IFT43, PMP22, TACO1, RPIA, DNMT3A, SPPL2B, MATK, SREBF1, CETN2, NAA38, FXYD1, GLRX2, GADD45A, RHOG, ARF4, RPUSD3, VPS37A, MIX23, LUC7L, GRPEL1, CDK11A, GABARAPL1, SLC38A2, MICOS10-NBL1,
RUMY2, IGFBP7, EIF1B, COA5, NSMCE3, CWC15, BCKDK, ANKRD27, SIGLEC5, TJP3, GYPC, PSMB1, NUTM2G, IRF7, SIRT6, ATP5PD, NENF, ACBD3, COX7A2, CHURC1-FNTB, NDUFC1, CXCL1, MCEE, TOMM7, PIGO,
SDF2L1, MAP1LC3B2, TNNI3, KLF2, EGR1, PSAT1, ZDHHC12, MCMBP, OAS2, SMOC1, RUMY1, EIF2D, NEUROD2, LRRC75A, ETFA, MTLN, APPL2, PPP1R15A, MIER2, AKTIP, ZNRD2, MRPL24, PPP3CA, PRKCSH, CDC26,
UBAC2, RPL35A, TCF7L1, SAAL1, TGFBR2, RNF168, UBAP2L, SNX5, BST2, PCID2, SIGLEC14, RBL2, PHGDH, BTNL9, ENOPH1, TCEA2, DNAJC10, LSM10, BFAR, DDX12P, CDKN1B, SQLE, KLHL7, DUSP5, NUTM2F,
SAT1, SEC23B, ABTB1, MRPL40, CD9, ECI2, PHTF1, DBP, CDK11B, UBA2, PTCD1, COG6, PRKRIP1, LDHAL6A, LRRC37A2, TLE1, COPS7B, TWF2, NDRG1, IGFBP6, RUMY4, EFNA2, MRPL34, CNOT7, HNRNPA1,
CD40, KIAA0408, LNX1, ONECUT3, NUDT2, ENKD1, RPL36A, ARRB2, PPP4C, SEC63, FHL1, F8A1, G6PC3, MUTYH, COX7A2L, AGPAT1, ZMYND11, CCDC74B, TCIRG1, DDRGK1, TXNDC9, MRM2, MCOLN1, TNFRSF11B, ECSIT,
MAPK12, PPP1CC, MAGED1, CELF5, TSR2, ANKRD1, PCLAF, DDX11, PTTG1, GNL3, CRABP2, RARS1, ABHD12, DMKN, NAAA, MMADHC, MMS19, NPW, TMEM50A, CACFD1, ATG101, UTP14C, MAGEB1, HNRNPDL, EFEMP1,
MED22, NELFB, PAFAH1B2, LSM1, B4GALT2, PAPPA, MTHFD2, ASPHD1, PSPC1, TTC22, MAP1LC3B, UQCRFS1, VBP1, TNFSF14, GBP2, AGPAT2, TNFRSF10D, FKBP11, TMEM258, RBX1, MED10, CARMIL1, STING1, BET1L, GOT1,
PWWP2B, SELENOW, CLIP1, COX17, MIER1, RNASEK, GBP1, CAMK2G, EFNA5, GCNT1, TNFRSF10A, DDX21, ADM, SURF2, GPER1, EIF3K, CT45A3, CITED4, ALKBH7, CXXC1, ANXA4, SEMA3C, PRPF19, COMMD5, TTC17,
EIF3D, FIP1L1, DMWD, TMEM126B, NR4A1, TCFL5, DNER, CDC42, NBL1, OXTR, S100A6, GGTLC3, CZIB, STARD10, TMEM256, TEX101, EIF4EBP3, TMEM14B, RAP1B, RC3H1, VAX1, EXT1, SYNGR3, LRRC37A3, GAR1,
COPRS, CTU1, STEAP1B, RIOK1, TTLL12, MATN1, FNTB, CSTF2, ATF6B, CYRIB, ZNF830, CHST1, GADD45B, TMEM132A, THRAP3, TMEM141, ATF6, DAP, NINJ1, TTC9C, PRAF2, NFKB1, CAMK2N2, BRD9, SEC61G,
COL13A1, TRA2B, CD47, MICAL2, LTV1, BRD8, TPTEP2-CSNK1E, PSMB9, CDK5RAP3, MRPL17, WDR18, GJB2, ZFP91, CENPK, SDHB, IFTAP, ATP5MG, SKP1, PPP1R13L, SPAG5, GPALPP1, VEGFB, RIPOR1, SRGN, PREB,
TMEM39A, PRICKLE2, COPS6, NSMCE1, YIPF3, FIS1, ENTPD6, CLIP2, EPHX4, AMZ2, PSMC6, PSMF1, LAMB2, USP8, TOR3A, STC2, HSD17B4, STRADA, PDZD11, TRIB3, ARID5A, ARHGEF25, PNP, COX7A2P2, NXT1,
INAFM1, ZNF385A, ARMCX3, ISG15, BCAM, PRPF40A, B4GALT7, TBL3, KTN1, LARP1B, FAM24A, ABCD4, GPS1, IRF9, ETV3, GABARAPL3, R3HCC1L, MPHOSPH10, CTSL, UQCR11, CHCHD7, TPRA1, RBM22, OVCA2, UFM1,
OSGIN1, RASA4B, MPHOSPH6, ATP6V1E1, HDDC2, KCNJ13, ALKBH6, COPZ1, OXCT2, RAB40C, NPAS2, CLPB, SPINT1, SRGAP1, NALF1, SNRNP27, ALDH18A1, YY1AP1, RPS27L, LRRC42, ATP5MGL, POLR2J2, EMC9, KLRC2, FADS3,
H1-4, TSPO, ERI3, ADAM15, MRPL58, RAD52, MTFR1, EBAG9, RCCD1, PKD1, AMPD2, FAM162A, HACL2, TMEM14C, JAZF1, CRYBA1, CYP2D6, NUTM2D, CDH2, SLC35C1, ISCU, GSTM2, TNFRSF10C, CFAP251, SSR4,
ERGIC2, HNRNPA1L2, IGSF8, PPIL3, RGP1, MRRF, CT45A9, RPL39, PAM16, KNSTRN, VAMP7, SGCE, ZBTB7B, SLBP, STARD3NL, ZNF853, KLF15, GRIN3B, CDK2AP2, COPS8, PIM1, S100A10, CELA2B, ATP5F1D, ZFAND2A,
ALAS1, TRAPPC5, JUP, WRAP73, HTRA1, ITGA5, MFAP1, CLDND2, SERPING1, DECR1, ZNF607, LRRC8D, RCOR1, MAGEB4, ATF3, METRNL, UBE2E3, KLF4, RAP1BL, SETSIP, POGK, ENY2, GLRX5, AACS, RALA,
NCK2, FST, LRRC34, F8A2, TNFSF12-TNFSF13, MPST, IMPA2, TTC7B, PACRGL, TUSC2, RRAGA, FOXP1, AREG, GPR108, YARS1, ALKBH3, GON4L, RPL17, ABHD10, ELFN1, RBM4B, RECQL5, REEP6, SMIM30, PLPP2,
ARHGEF10L, CD99, LIG3, CHODL, NUTM2A, ADAM19, PSME1, DPY30, SMCO4, MRPL53, UGCG, EIF4A3, STARD3, NUTM2B, EIF4EBP1, INHBA, HAUS4, FCGR2A, RIDA, PIM3, CGAS, NSA2, LDOC1, TNFRSF10B, KIF22,
SFT2D1, SCAMP3, FAM24B, NEU1, IGFBP2, KRTCAP2, PPP1CB, SSR2, LAMTOR4, IL31RA, AKAP12, ZBP1, ADNP, CHIC2, MRPL50, SEC11C, CTDNEP1, TRIML2, TAX1BP1, ACYP1, TMEM51, XPOT, TSC22D3, GSN, PRSS54,
NUP93, TSPAN17, OTUD5, MAN2B1, ARL1, FOXL2, PPME1, FASTK, HOOK2, PCCB, IARS1, TGFBR3L, RHBDF1, CSNK2A3, NUDCD3, TOMM6, CHRNB4, WDR48, CT45A5, EMC7, TUBB4A, SESN2, TRAF2, LYPD4, CALU,
RWDD4, BZW2, PITX1, TIMM21, TULP2, TFPI2, MRPL32, CDKN1C, SCN1B, SMOX, TRNAU1AP, CT45A1, OSBPL5, CXCL2, KLF10, CLPS, CAMK1G, NUDT19, MT2A, PCNA, TSC22D1, FKBP6, RPL36AL, GTF2F2, MPV17,
ZC3H15, SQOR, PKIB, MCUB, CEP85, STYXL1, GDI2, ANAPC2, RIN2, MRPL37, LRRC37A, THOC3, F8A3, MGLL, CD83, ABCC5, ACTL10, HTATIP2, LGALS2, LIMCH1, TMEM59, GCM1, PPIB, PLD3, BBLN,
TRUB2, SNX24, CD55, H2AJ, MRPL21, NRP1, CDC50A, POLR3G, CBS, PFN2, HNRNPA1L3, SMURF2, PWP2, EGFL8, DDX11L8, CHMP2A, PHF5A, S1PR2, THAP7, SLC71A2, MAPK14, RASA4, SH2D2A, POLR2K, DDIT4
